Organism: Homo sapiens
Source: Harmonizome dataset CCLE Cell Line Gene Expression Profiles
Set type: cell line
Association: gene-cell line associations by differential expression of gene across cell lines
Measurement: gene expression by microarray

High expression (188):
MMP3, NT5C1B, MRPL17, HARS1, TTC1, TFDP3, USP26, IL1B, PFDN6, HSPA4, ADGRL4, AFF4, RARS1, ETF1, MRGPRX3, SPANXA2-OT1, KCNJ15, PTTG1, KRTAP4-9, TPRKB, ACOD1, KRTAP4-7, UBXN1, TMEM138, MMP1,
PLAC8L1, LINC02915, REDIC1, LINC00317, STC1, GPANK1, GLB1L, C11ORF48, IFT46, TIMM10, RRP36, HTR7, CSNK1G3, SERPINB8, IK, TTC29, LYRM2, STEAP1B, ORC3, ELOA, LOC100506691, GJD4, RNF25, HMGA2, FAM47B,
TRIM41, IL21, RAD21L1, AJAP1, DNAJC7, MEA1, ATG7, SEC22B, TMEM223, TNIP1, TMEM126A, NKIRAS1, COLEC10, IL6, NTM, SPATA24, PRIM2, FNIP1, DUSP3, PTPRN2, ESM1, MYG1, GLIS3-AS1, ADTRP, NRIP3,
SOD2, EEF1E1, MRPL22, LOC100505622, PDE10A, CYB5R5, MFAP3, ELK3, CLDN14, CRIPT, UBL7, GPR4, LOC100130938, MED7, ECSCR, RNASEH2C, CUL7, RNF17, NKX3-1, THG1L, NHP2, LOC645188, CEP43, MOCS1, C6orf58,
SNHG4, RPF2, ARFIP2, LOC441601, PGF, CLP1, SAAL1, TMEM132D, NEDD4, KLHL17, TIE1, TYW3, C5orf24, SPDL1, ZFP57, SDHAF2, CDH18, CHSY3, PPP2CA, PDE4DIP, NUDC, KIF20A, DNER, CSF3, ZNRD2,
YIPF5, PSMD14, PRKAG1, TOE1, NELFE, NLRP5, PSMD13, C2CD2L, SAR1B, ADRM1, PID1, MED19, CSNK1A1, ECD, SLC6A13, FAM9C, SPIC, WDR46, FBXW11, NOP16, MAGEC2, SRA1, LOC339975, MRPS16, MAP10,
TRAPPC4, UTP11, BCS1L, LSM11, FMNL3, PATE2, DPH6, ROBO4, PSMB1, GPAM, PURA, RRP12, SCG5, SLC30A8, C19orf53, PHF1, SH2B3, ASB5, CNBD1, CWC15, FLCN, CXCL8, MAPDA, ERLIN1, NAA11,
RAET1E, DLG4, GNAT2, CRADD, LOC152225, GPATCH11, RNF121, TWIST2, ZPR1, EMG1, PEX16, MAGEC1, LINC00189

Low expression (207):
SH3BGRL3, ABCB4, KLF1, BLOC1S1, SLC26A3, TRAPPC6A, TMCO2, REG3G, BCKDHA, LRRC4, ARL9, PRM2, LOC100506557, LOC100506286, POM121L9P, TG, S100B, NHLH1, ABCA11P, CLCN1, TBC1D26, LRRC3B, DYNC2I1, RHEX, CHRNE,
BMP8B, LOC145845, RUSC1, NTN3, CTSG, ATP9B, EZHIP, SLC29A3, ZNF552, RBM26-AS1, NDRG4, FETUB, FOXD2, OR6B1, CYP46A1, GPR183, LHPP, ARL8A, RBAK, CNBD2, CFAP53, DIRAS3, TPPP3, POLR2J4, CCDC92,
PADI4, ZNF784, SACK1F, LOC100505942, UNKL, CCDC110, BSN, SPPL2C, LOC285889, FKSG29, TEX26, CFAP92, RGMA, ZNF554, TEKT3, STX17, DYRK1B, LOC100131496, TMEM132B, TOR2A, IGFL1, WDR31, P4HTM, TAS2R10, CCDC191,
C1QTNF6, TMEM239, RNF212, C1orf87, PACS2, SIAH3, HSF2BP, DUSP21, VPS72, KRTAP4-11, CTRB2, KRTAP2-4, HORMAD2, KRT37, ZNF398, NPW, UGT2B17, SLC5A7, HAL, TEX55, DRC7, NHEG1, RNPEP, ELANE, TP53TG1,
RHOH, WNT4, CRYBA4, DGCR2, CA4, OR51E1, KRCC1, CST5, FOXA2, ZNF721, KANK4, ODF4, CBFA2T3, SNX31, LEFTY2, GDPD1, ONECUT1, C1QB, ANKRD34C, ABHD8, REX1BD, EFNA3, LY86, ATG9B, MALRD1,
ST6GALNAC3, IFNAR2, DLG3, HDAC4, SMARCE1, FMOD, STH, ISLR2, CCDC146, ZNF345, NTN5, DEFB123, ADAD1, TSIX, CSN1S1, IL17RA, WFIKKN2, IL27, FNDC5, DCAF12, SMARCA5, SERPINB12, MOG, TRAPPC2, HSBP1L1,
COX19, SH2D1B, ALDH1A2, PIK3C2B, BCL9, ZNF233, CDHR1, TFF1, DOP1B, XCL1, LIX1, GARIN3, MBD3L1, MUCL3, UGT1A8, LOC100130705, CCDC172, CBLN2, ERP44, CELSR2, H4C13, AMDHD1, APOL5, ABCD2, TNP2,
CCDC190, CYP26A1, PMCHL2, RBP2, S100A14, FAIM2, ZACN, ARHGAP19-SLIT1, SOX5, PLEKHS1, EFS, MMP11, CTCFL, AHSG, LOC401463, SMC1B, CREG2, TUBA4B, KCNB2, EGFEM1P, PRAP1, ABCA9, TSPAN11, GRK4, CRYBB1,
CASTOR3P, TMEM52, LHFPL5, TAS2R16, ZNF713, MAST1, SULT1B1

Gene list: GCT
A Giant Cell Tumor (GCT) cell line derived from a human fibrous histiocytoma lung metastasis (Experimental Factor Ontology, EFO_0002182)
